microRNA: rno-let-7e
Species: Gallus gallus
Database: miRecords validated targets

Validated targets (1):
- ITGB1 (integrin subunit beta 1): PMID 18258830
